M9NES1 (part 1 of 3)
Drosophila melanogaster, GTRD 18.06

Method: at least one ChIP-seq meta-cluster of the factor in the promoter, -1000 to +100 bp from the transcription start site

Bound genes (7658):
128up 14-3-3epsilon 14-3-3zeta 4E-T 5-HT2A 5-HT2B 5-HT7 5SrRNA:CR33417 5SrRNA:CR33418 5SrRNA:CR33419 5SrRNA:CR33446 5SrRNA:CR33447 5SrRNA:CR33448 5SrRNA:CR33451 5SrRNA:CR33452 a a10 a6 AANATL4 Aatf ab Abca3 ABCB7 Abcd1 Abcd3
abd-A Abd-B Abl Abp1 abs ac Ac13E Ac3 Ac76E Ac78C Acadvl Acat1 Acbp1 ACC AcCoAS Acer Acf Achl Ack Ack-like Acn ACOX1 Acox3 Acox57D-p Acp32CD
Acsl Acsx1R Acsx2 Acsx3 Act42A Act57B Act5C Act87E Actn Actn3 ACXD Acyp Acyp2 Ada Ada2a Ada2b Ada3 AdamTS-B Adar Adck5 Adf1 Adgf-A2 Adi1 AdipoR Adk2
Adk3 Adsl Adss Aduk Ae2 Afg3l2 Afti ago AGO1 AGO2 Agpat1 Agpat2 Agpat3 Agpat4 agt Agxt Ahcy AhcyL1 AIF AIMP1 AIMP2 AIMP3 ais Ak2 Ak3
Ak6 Akap200 Akh AkhR akirin Akt al AlaRS-m Alas alc Ald1 Ald2 Aldh-III Alg-2 Alg1 Alg10 Alg11 Alg3 Alg9 Alh alien Alk AlkB Alp1 Alp12
Alp13 Alp4 alph alpha-Cat alpha-Catr alpha-Est1 alpha-Man-Ia alpha-Man-Ib alpha-Man-IIb alpha-PheRS alpha4GT1 alphaCOP alphaKap4 alphaSnap alphaTub84B alphaTub84D Alr alt Ama Amacr amn amos AMPdeam Amph AMPKalpha
amrt Amt Amun amx ana ana2 ana3 Ance Ance-2 Ance-5 anchor Ank Ank2 anne Ant2 Antp AnxB11 AnxB9 aop aos Aos1 AOX1 AOX4 ap AP-1-2beta
AP-1gamma AP-1sigma AP-2mu AP-2sigma Apc Apc2 APC4 aPKC Apl apolpp app Appl Aprt Aps apt Apt1 Aptx AQP ara Archease Arf1 Arf4 Arf6 ArfGAP1 ArfGAP3
Arfip Arfrp1 Argk2 Arglu1 Argp ArgRS-m ari-1 ari-2 Arl1 Arl2 Arl4 Arl6IP1 arm armi Arms Arp1 Arp10 Arp2 Arp3 Arp6 Arpc1 Arpc2 Arpc4 arr Ars2
Art1 Art2 Art4 Art7 aru Arv1 arx Asap Asator Asciz ase ash1 ash2 Ask1 asl Asph ASPP AspRS AspRS-m asrij asRNA:ASTR asRNA:CR11538 asRNA:CR17025 asRNA:CR31144 asRNA:CR42254
asRNA:CR42547 asRNA:CR42860 asRNA:CR42871 asRNA:CR43160 asRNA:CR43413 asRNA:CR43425 asRNA:CR43426 asRNA:CR43430 asRNA:CR43460 asRNA:CR43463 asRNA:CR43466 asRNA:CR43467 asRNA:CR43470 asRNA:CR43472 asRNA:CR43480 asRNA:CR43481 asRNA:CR43629 asRNA:CR43637 asRNA:CR43730 asRNA:CR43735 asRNA:CR43786 asRNA:CR43809 asRNA:CR43833 asRNA:CR43866 asRNA:CR43875
asRNA:CR43889 asRNA:CR43933 asRNA:CR43957 asRNA:CR43979 asRNA:CR44019 asRNA:CR44021 asRNA:CR44029 asRNA:CR44030 asRNA:CR44031 asRNA:CR44035 asRNA:CR44053 asRNA:CR44067 asRNA:CR44071 asRNA:CR44093 asRNA:CR44095 asRNA:CR44124 asRNA:CR44130 asRNA:CR44137 asRNA:CR44160 asRNA:CR44165 asRNA:CR44169 asRNA:CR44182 asRNA:CR44224 asRNA:CR44291 asRNA:CR44293
asRNA:CR44340 asRNA:CR44351 asRNA:CR44367 asRNA:CR44368 asRNA:CR44372 asRNA:CR44375 asRNA:CR44382 asRNA:CR44390 asRNA:CR44416 asRNA:CR44512 asRNA:CR44592 asRNA:CR44600 asRNA:CR44653 asRNA:CR44690 asRNA:CR44704 asRNA:CR44841 asRNA:CR44843 asRNA:CR44850 asRNA:CR44894 asRNA:CR44907 asRNA:CR44910 asRNA:CR44962 asRNA:CR44982 asRNA:CR44989 asRNA:CR44996
asRNA:CR45009 asRNA:CR45028 asRNA:CR45042 asRNA:CR45124 asRNA:CR45126 asRNA:CR45132 asRNA:CR45135 asRNA:CR45143 asRNA:CR45145 asRNA:CR45160 asRNA:CR45175 asRNA:CR45185 asRNA:CR45189 asRNA:CR45195 asRNA:CR45210 asRNA:CR45257 asRNA:CR45270 asRNA:CR45350 asRNA:CR45366 asRNA:CR45396 asRNA:CR45479 asRNA:CR45481 asRNA:CR45518 asRNA:CR45520 asRNA:CR45538
asRNA:CR45600 asRNA:CR45611 asRNA:CR45612 asRNA:CR45620 asRNA:CR45621 asRNA:CR45623 asRNA:CR45789 asRNA:CR45800 asRNA:CR45828 asRNA:CR45831 asRNA:CR45873 asRNA:CR45874 asRNA:CR45891 asRNA:CR45895 asRNA:CR45908 asRNA:CR45912 asRNA:CR45924 asRNA:CR45925 asRNA:CR45955 asRNA:CR46005 asRNA:CR46055 asRNA:CR46068 asRNA:CR46070 asRNA:CR46071 asRNA:CR46091
asRNA:CR46093 asRNA:CR46104 asRNA:CR46105 asRNA:CR46107 asRNA:CR46246 asRNA:CR46262 asRNA:CR46263 Ass ast AstA-R1 AstC AstC-R1 AstC-R2 Asx Atac1 Atac2 Atac3 Atat ATbp Ate1 Atet Atg1 Atg13 Atg16 Atg18a
Atg18b Atg3 Atg5 Atg6 Atg8a Atg8b atl atms ato atos Atox1 ATP6AP2 ATP7 Atpalpha ATPCL ATPsynB ATPsynbeta ATPsynC ATPsynCF6 ATPsynD ATPsyndelta ATPsynE ATPsynF ATPsynG ATPsyngamma
ATPsynO Atu Atx-1 Atx2 Atxn7 aurB aus aux awd Awh Axn Axs Axud1 B-H1 B-H2 B4 B52 B9d2 bab1 bab2 babos Bacc baf bai Baldspot
ball bam Bap60 bard bark barr baz bbc bbg BBIP1 BBS1 BBS8 BBS9 bbx BCAS2 Bcat bcd bchs BckdhA BCL7-like bcn92 Bdbt bdg Bdp1 bdwf
be BEAF-32 beag beat-Ia beat-IIIb beat-IIIc beat-VI bel Bem46 ben Best1 Best2 Best3 Bet1 Bet3 Bet5 beta'COP beta-Man beta-PheRS beta-Spec beta4GalNAcTA betaCOP betaggt-I betaNACtes5 betaTub56D
bgm bi BI-1 bib bic BicD Bicra bif bigmax Bili Bin1 bin3 bisc Bka Blimp-1 Blos1 Blos4 blot blp Bmcp bmm bnb BNIP3 bnk bnl
BobA boca bocks BOD1 Boh2 boi bol bon bonsai Boot bora BORCS5 BORCS6 BORCS7 borr boss botv bou bowl br Br140 brat Brca2 Brd Brd7-9
Brd8 Bre1 brk brm Brms1 Bro brp bru2 bru3 Bruce brun brv3 BRWD3 brwl bs bsd bsf Bsg bsk BTBD9 BtbVII btd BthD Btk btl
btsz Bub3 BubR1 Buffy bug Bug22 BuGZ bun bves bwa Bx Bx42 byn bys c(2)M c(3)G c11.1 c12.1 c12.2 C15 C1GalTA C3G ca Ca-Ma2d CaBP1
cact cactin cad Cad74A Cad86C Cad87A Cad88C Cad99C CadN Cadps Caf1-105 Caf1-180 Caf1-55 cag CAH3 CAH5 CAH7 CAH8 CAHbeta CalpA CalpB Calr Cals Calx caly
Cam CaMKII cana CanB CAP Cap-G Cap-H2 Caper Capr caps capt car CARPA CARPB cas CASK CatB cato caup cav cbc Cbl CBP Cbp20 Cbs
Cby Ccdc114 Ccdc58 CCHa2 Cchl CCKLR-17D3 Ccm3 CCT2 CCT4 CCT5 CCT6 CCT8 Ccz1 CD98hc CDase Cdc27 Cdc37 Cdc42 Cdc45 Cdc5 Cdc6 Cdc7 Cdep CdGAPr cdi
Cdk1 Cdk12 Cdk2 CDK2AP1 Cdk4 Cdk7 Cdk8 Cdk9 cdm Cds Ced-12 ced-6 CenB1A CenG1A Cenp-C Cep135 Cep164 Cep89 cer Cerk cert cerv Cf2 cg CG10011
CG10026 CG10035 CG10038 CG10053 CG10055 CG10068 CG10098 CG10137 CG10139 CG10151 CG10165 CG10171 CG10175 CG10177 CG10194 CG10208 CG10209 CG10214 CG10232 CG10237 CG10254 CG10265 CG10274 CG10283 CG10286
CG10321 CG10332 CG10333 CG10336 CG10338 CG10341 CG10347 CG10348 CG10353 CG10366 CG10375 CG10383 CG10395 CG10405 CG10413 CG10417 CG10418 CG10428 CG10431 CG10435 CG10444 CG10445 CG10462 CG10465 CG10466
CG10479 CG10486 CG10494 CG10508 CG10512 CG10543 CG10555 CG10561 CG10565 CG10576 CG10581 CG10584 CG10588 CG10589 CG10600 CG10602 CG10646 CG10663 CG10674 CG10710 CG10730 CG10731 CG10738 CG1074 CG10802
CG10803 CG10804 CG10809 CG10859 CG10864 CG10866 CG10874 CG10898 CG1090 CG10903 CG10916 CG10931 CG10936 CG10939 CG10947 CG10948 CG10949 CG10958 CG10979 CG10984 CG11007 CG11018 CG1103 CG11030 CG11034
CG11035 CG11044 CG11050 CG11052 CG11069 CG11076 CG11085 CG11089 CG11109 CG11110 CG11112 CG11113 CG11122 CG11125 CG11134 CG11151 CG1116 CG11168 CG11170 CG11178 CG11180 CG11191 CG11211 CG11247 CG11257
CG11263 CG11275 CG11279 CG11294 CG11307 CG11309 CG11322 CG11345 CG11356 CG11357 CG11362 CG11367 CG11368 CG11369 CG11378 CG11382 CG11396 CG11398 CG11409 CG11413 CG11414 CG11417 CG1142 CG11436 CG11437
CG11444 CG11456 CG11498 CG11523 CG11555 CG11563 CG11583 CG11586 CG11593 CG11596 CG11597 CG11601 CG11608 CG11617 CG11638 CG11655 CG11658 CG11663 CG11679 CG11696 CG11699 CG11700 CG11710 CG11714 CG1172
CG11722 CG11723 CG11737 CG11741 CG11755 CG11756 CG11777 CG11779 CG11788 CG11790 CG11791 CG11807 CG11808 CG11825 CG11836 CG11839 CG11843 CG11858 CG11882 CG11885 CG11892 CG11906 CG11911 CG11951 CG11964
CG11970 CG11975 CG11980 CG11983 CG11986 CG12010 CG12016 CG12025 CG12054 CG12056 CG12061 CG12065 CG12075 CG12081 CG12084 CG12091 CG12093 CG12096 CG12104 CG12106 CG12107 CG12112 CG12121 CG12128 CG12170
CG12177 CG12182 CG12194 CG12204 CG12206 CG12236 CG12237 CG12268 CG1227 CG12278 CG12288 CG12290 CG12301 CG12307 CG1233 CG12341 CG1236 CG12362 CG12375 CG12379 CG12384 CG1239 CG12391 CG12395 CG12402
CG12420 CG12426 CG12490 CG12496 CG12511 CG12531 CG12567 CG12576 CG12581 CG12605 CG12608 CG12617 CG12692 CG12698 CG12702 CG12708 CG1271 CG12713 CG12728 CG12744 CG12746 CG12768 CG12769 CG12773 CG12782
CG12783 CG12795 CG12811 CG12814 CG12818 CG12824 CG12848 CG12849 CG12851 CG12877 CG12895 CG12896 CG12909 CG12910 CG12929 CG12935 CG12942 CG12945 CG12951 CG12963 CG12971 CG12974 CG12984 CG12986 CG13000
CG13003 CG13004 CG13005 CG13014 CG13022 CG13024 CG13029 CG13032 CG13047 CG13048 CG1307 CG13074 CG13077 CG13085 CG13086 CG13088 CG13096 CG13101 CG13123 CG13148 CG1316 CG13171 CG13177 CG13185 CG13192
CG13202 CG13204 CG13218 CG13220 CG13228 CG1324 CG13255 CG13272 CG13284 CG13287 CG13288 CG13293 CG13295 CG13300 CG13312 CG13323 CG13326 CG13332 CG13339 CG13344 CG13358 CG13359 CG13365 CG13367 CG13369
CG13373 CG13375 CG13380 CG13384 CG13392 CG13398 CG13427 CG13430 CG1344 CG13454 CG13465 CG13484 CG13494 CG13501 CG13531 CG1354 CG13551 CG13560 CG13562 CG13564 CG13575 CG13578 CG13587 CG13590 CG1360
CG13601 CG13603 CG13606 CG13607 CG13609 CG13623 CG13625 CG13630 CG13653 CG13667 CG13670 CG13671 CG13690 CG13692 CG13698 CG13700 CG13707 CG1371 CG13711 CG13712 CG13713 CG13716 CG13721 CG13738 CG13739
CG13742 CG13751 CG13760 CG13766 CG13771 CG13775 CG13784 CG13806 CG13850 CG13857 CG13868 CG13876 CG13887 CG13891 CG13893 CG13894 CG13895 CG13896 CG13901 CG13917 CG13919 CG13921 CG13926 CG13928 CG13949
CG13955 CG13970 CG13982 CG13995 CG13996 CG14005 CG14014 CG14036 CG14042 CG14043 CG14053 CG14069 CG1407 CG14073 CG14074 CG14095 CG14104 CG14107 CG14130 CG14135 CG14143 CG1416 CG14182 CG14185 CG14186
CG14191 CG14194 CG14200 CG14207 CG1421 CG14220 CG14223 CG14229 CG14244 CG14245 CG14246 CG14252 CG14253 CG14286 CG14292 CG14312 CG14321 CG14322 CG14325 CG14339 CG14395 CG1440 CG14408 CG14411 CG14414
CG14427 CG14431 CG14434 CG14435 CG14440 CG14441 CG14442 CG14448 CG14450 CG14451 CG14464 CG14478 CG14480 CG14491 CG14492 CG14502 CG14505 CG14506 CG14518 CG14535 CG14545 CG14561 CG14562 CG14573 CG14591
CG14609 CG14610 CG14621 CG1463 CG14630 CG14641 CG14645 CG14646 CG14647 CG14650 CG14657 CG14662 CG14671 CG14683 CG14693 CG14694 CG14696 CG14710 CG14711 CG14721 CG14757 CG14762 CG14767 CG14777 CG14787
CG14795 CG14803 CG14837 CG14853 CG1486 CG14860 CG14879 CG14891 CG14903 CG14907 CG14915 CG1492 CG14926 CG14937 CG14947 CG14965 CG14966 CG14968 CG14969 CG14971 CG14985 CG14990 CG14995 CG15011 CG15012
CG15019 CG15022 CG15025 CG15027 CG1504 CG15042 CG15047 CG15059 CG15071 CG15083 CG15107 CG15117 CG15120 CG1513 CG15141 CG15142 CG15143 CG15153 CG15160 CG15169 CG15170 CG15208 CG15213 CG15233 CG15236
CG15239 CG15252 CG15269 CG1529 CG15308 CG15312 CG15343 CG15347 CG15356 CG15362 CG15365 CG15375 CG15382 CG15386 CG15387 CG15390 CG15412 CG15414 CG1542 CG15429 CG15431 CG15432 CG15435 CG15439 CG1544
CG15443 CG15445 CG15459 CG15465 CG15480 CG15482 CG15514 CG15528 CG15531 CG15533 CG15534 CG15536 CG15561 CG15579 CG15594 CG15601 CG15625 CG15628 CG15641 CG15642 CG15646 CG15695 CG15696 CG15701 CG15706
CG1571 CG15715 CG15717 CG15725 CG15731 CG15739 CG15743 CG15747 CG1575 CG15771 CG1578 CG15814 CG15818 CG1582 CG15820 CG15861 CG15876 CG15877 CG15880 CG15891 CG15892 CG15905 CG15912 CG15914 CG15916
CG15923 CG1598 CG1607 CG1620 CG1622 CG1628 CG1637 CG1640 CG1648 CG1662 CG1663 CG16700 CG1671 CG16717 CG16719 CG1674 CG16758 CG1677 CG16779 CG16787 CG16812 CG16813 CG16815 CG16863 CG16868
CG16888 CG16896 CG16903 CG16935 CG16953 CG16959 CG16965 CG16972 CG16974 CG1698 CG16985 CG16986 CG16989 CG16995 CG16998 CG17002 CG1701 CG17026 CG1703 CG17032 CG17065 CG17068 CG17078 CG17124 CG17127
CG17129 CG17141 CG17163 CG17168 CG17177 CG17202 CG17207 CG17219 CG17224 CG17233 CG17249 CG17264 CG17266 CG17271 CG17272 CG17327 CG17328 CG17343 CG17344 CG17364 CG1737 CG17385 CG17486 CG17490 CG17493
CG17528 CG17544 CG17568 CG17574 CG17593 CG17597 CG17598 CG17600 CG17612 CG17625 CG17636 CG1764 CG17646 CG17648 CG17650 CG17652 CG17660 CG17672 CG17681 CG17683 CG17712 CG17721 CG17724 CG17734 CG17746
CG17754 CG17776 CG17778 CG17786 CG17807 CG17816 CG17819 CG17826 CG17834 CG17841 CG1785 CG17855 CG17883 CG17977 CG17985 CG18011 CG1806 CG18081 CG18094 CG18095 CG1812 CG18130 CG18132 CG18170 CG18180
CG18190 CG18213 CG1824 CG18259 CG18265 CG18266 CG18269 CG18273 CG18343 CG18418 CG18428 CG18476 CG18508 CG18528 CG18540 CG18547 CG18549 CG18596 CG18599 CG18605 CG18609 CG18659 CG18661 CG18662 CG18731
CG18745 CG18765 CG18766 CG18787 CG18809 CG18870 CG1888 CG1896 CG1902 CG1907 CG1910 CG1924 CG1943 CG1958 CG1971 CG1983 CG1998 CG2004 CG2006 CG2017 CG2059 CG2082 CG2100 CG2111 CG2116
CG2126 CG2129 CG2145 CG2162 CG2182 CG2186 CG2187 CG2200 CG2201 CG2202 CG2209 CG2211 CG2225 CG2246 CG2247 CG2260 CG2269 CG2310 CG2321 CG2519 CG2611 CG2614 CG2656 CG2663 CG2685
CG2691 CG2694 CG2701 CG2712 CG2747 CG2765 CG2790 CG2794 CG2811 CG2812 CG2841 CG2865 CG2875 CG2887 CG2889 CG2909 CG2921 CG2924 CG2926 CG2930 CG2931 CG2938 CG2972 CG2975 CG2991
CG2993 CG30002 CG30015 CG30016 CG30020 CG30036 CG30046 CG30048 CG30062 CG3008 CG30089 CG3009 CG30091 CG30094 CG30096 CG30100 CG30105 CG30108 CG30120 CG30122 CG30156 CG30159 CG30161 CG30183 CG30184
CG30195 CG3021 CG30287 CG30289 CG3032 CG30323 CG30338 CG30344 CG30349 CG30350 CG3036 CG30377 CG30379 CG3038 CG30380 CG30389 CG30392 CG30394 CG3040 CG30403 CG30414 CG30423 CG30427 CG30428 CG30429
CG3045 CG30461 CG30466 CG30471 CG30479 CG30480 CG30484 CG30495 CG30496 CG30503 CG3061 CG3062 CG3071 CG3081 CG3085 CG3092 CG3097 CG31007 CG31019 CG31021 CG31038 CG3104 CG31041 CG31064 CG3107
CG31075 CG31076 CG31086 CG31100 CG31103 CG31109 CG31111 CG31121 CG31122 CG31125 CG31141 CG31145 CG31183 CG31195 CG31211 CG31219 CG31223 CG31224 CG31229 CG31248 CG31266 CG31268 CG31269 CG31279 CG31301
CG31313 CG31342 CG31344 CG31347 CG31358 CG31381 CG31388 CG31407 CG31441 CG31446 CG31457 CG3149 CG31493 CG31510 CG31516 CG31522 CG31523 CG31542 CG31548 CG31550 CG3156 CG31601 CG31606 CG31626 CG3163
CG31636 CG31637 CG3165 CG31650 CG31659 CG31688 CG31689 CG31710 CG31715 CG31717 CG31729 CG31743 CG31751 CG31760 CG31776 CG31789 CG31793 CG31798 CG31800 CG31809 CG31817 CG31832 CG3184 CG31848 CG31875
CG31886 CG3191 CG31913 CG31915 CG31926 CG31928 CG31937 CG31974 CG3198 CG31997 CG31998 CG31999 CG32022 CG32024 CG32040 CG32053 CG32061 CG32066 CG32069 CG32074 CG32075 CG32091 CG32100 CG32104 CG32107
CG32121 CG32147 CG32152 CG3216 CG32161 CG32163 CG32176 CG32182 CG32195 CG32202 CG32219 CG3222 CG3223 CG32243 CG32248 CG3225 CG3226 CG32263 CG32264 CG32267 CG32269 CG32276 CG32280 CG32301 CG32305
CG32313 CG32318 CG32344 CG32365 CG32379 CG32409 CG32425 CG32428 CG32432 CG32436 CG32437 CG32447 CG32452 CG32454 CG32461 CG32473 CG32485 CG32486 CG3253 CG32533 CG32536 CG32537 CG32554 CG32573 CG32579
CG32599 CG32638 CG32679 CG32695 CG32700 CG32708 CG32755 CG32767 CG32772 CG32809 CG32812 CG32813 CG32814 CG32832 CG32847 CG32856 CG3288 CG3294 CG32944 CG32982 CG33017 CG33062 CG3308 CG3309 CG33093
CG33095 CG33096 CG33099 CG33107 CG33111 CG33116 CG33136 CG33144 CG33155 CG33158 CG33159 CG33169 CG33170 CG33177 CG33181 CG33203 CG33217 CG33228 CG33229 CG33230 CG33233 CG33253 CG33262 CG33272 CG33286
CG33293 CG33298 CG33331 CG33332 CG3337 CG33453 CG33459 CG33460 CG33461 CG33465 CG33468 CG33474 CG33476 CG3349 CG33493 CG33494 CG33521 CG33523 CG3355 CG3356 CG3358 CG33632 CG33635 CG33640 CG33672
CG33679 CG33695 CG33700 CG33703 CG33704 CG33725 CG33767 CG33769 CG33770 CG33774 CG33777 CG33791 CG3386 CG33922 CG33932 CG33941 CG33958 CG33978 CG33981 CG33985 CG33995 CG34001 CG34005 CG34007 CG34015
CG34025 CG34027 CG34033 CG34039 CG34054 CG3407 CG3408 CG34112 CG34116 CG34126 CG34132 CG34133 CG34136 CG34149 CG34150 CG34159 CG34164 CG34168 CG34174 CG34179 CG34181 CG34183 CG34184 CG34189 CG34199
CG3420 CG34210 CG34213 CG34214 CG34223 CG34224 CG34228 CG34231 CG34253 CG34263 CG34265 CG34266 CG34277 CG34288 CG34290 CG34299 CG3430 CG34302 CG34308 CG34310 CG34313 CG34315 CG34345 CG34347 CG34348
CG34353 CG34354 CG34355 CG3436 CG34367 CG3437 CG34376 CG34384 CG34396 CG34408 CG34417 CG34423 CG34433 CG34434 CG34445 CG34446 CG34447 CG34452 CG34457 CG3494 CG3500 CG3502 CG3505 CG3527 CG3534
CG3544 CG3548 CG3552 CG3556 CG3557 CG3558 CG3568 CG3587 CG3594 CG3604 CG3609 CG3618 CG3625 CG3626 CG3631 CG3632 CG3634 CG3635 CG3638 CG3650 CG3651 CG3652 CG3655 CG3662 CG3679
CG3698 CG3702 CG3704 CG3708 CG3732 CG3744 CG3760 CG3764 CG3776 CG3777 CG3788 CG3792 CG3803 CG3808 CG3815 CG3817 CG3823 CG3829 CG3841 CG3842 CG3847 CG3857 CG3862 CG3880 CG3894
CG3902 CG3909 CG3916 CG3918 CG3919 CG3984 CG4004 CG40045 CG40191 CG4020 CG40228 CG4025 CG4036 CG4041 CG4042 CG40470 CG40472 CG40498 CG4053 CG4069 CG4074 CG4080 CG41099 CG41128 CG4119
CG41378 CG41520 CG4174 CG4186 CG4194 CG4199 CG4210 CG4213 CG42238 CG42239 CG42258 CG42260 CG42268 CG42272 CG4230 CG42302 CG42306 CG42307 CG42324 CG42327 CG42336 CG42340 CG42342 CG42353 CG42371
CG42372 CG42374 CG42375 CG4238 CG42382 CG4239 CG42391 CG42393 CG42404 CG42458 CG42464 CG42488 CG42495 CG42496 CG42497 CG4250 CG42504 CG42505 CG42507 CG42512 CG42518 CG42524 CG42526 CG42535 CG42536
CG42538 CG42540 CG42542 CG42544 CG42553 CG42554 CG42568 CG42613 CG42637 CG42662 CG42663 CG42671 CG42674 CG42676 CG42680 CG42699 CG42724 CG42729 CG42747 CG42748 CG42762 CG42763 CG4278 CG42788 CG42798
CG42806 CG4282 CG42837 CG42851 CG4287 CG4293 CG4294 CG4297 CG43051 CG43054 CG43062 CG43066 CG43069 CG43070 CG43071 CG43094 CG43095 CG43102 CG43107 CG43108 CG43116 CG43123 CG43131 CG43137 CG43163
CG43184 CG43188 CG43191 CG43192 CG43195 CG43204 CG43245 CG43267 CG43273 CG43288 CG43293 CG43312 CG43317 CG43322 CG43345 CG43346 CG43367 CG43376 CG4338 CG43389 CG43394 CG43400 CG43405 CG43445 CG43448
CG43449 CG4360 CG4362 CG43638 CG4364 CG43658 CG43659 CG43689 CG43693 CG43702 CG43725 CG43731 CG43736 CG43737 CG43739 CG4374 CG43759 CG43783 CG43799 CG4382 CG43844 CG43845 CG43867 CG4390 CG43901
CG43915 CG43925 CG43954 CG43980 CG44000 CG44001 CG44085 CG44088 CG44153 CG44174 CG44194 CG44198 CG4424 CG44242 CG44249 CG44270 CG44286 CG44290 CG4440 CG44422 CG44439 CG4455 CG44623 CG4465 CG4476
CG4477 CG44774 CG44837 CG44838 CG4497 CG4502 CG45045 CG45049 CG45060 CG45062 CG45066 CG45069 CG45072 CG45075 CG45085 CG45086 CG45087 CG45088 CG45092 CG45099 CG45100 CG45101 CG4511 CG45116 CG45122
CG45218 CG45263 CG4537 CG4554 CG45544 CG45603 CG45676 CG4570 CG4593 CG4598 CG4610 CG4611 CG4612 CG4615 CG4617 CG4619 CG4622 CG46244 CG4627 CG46280 CG46304 CG46306 CG46307 CG46309 CG46311
CG46312 CG46313 CG46314 CG46315 CG46319 CG46321 CG46339 CG4645 CG4660 CG4676 CG4678 CG4679 CG4681 CG4702 CG4733 CG4741 CG4751 CG4766 CG4768 CG4770 CG4806 CG4820 CG4829 CG4853 CG4854
CG4860 CG4882 CG4892 CG4896 CG4911 CG4927 CG4942 CG4949 CG4951 CG4960 CG4968 CG4970 CG4975 CG4983 CG4984 CG4991 CG5001 CG5002 CG5003 CG5004 CG5056 CG5062 CG5065 CG5068 CG5070
CG5084 CG5087 CG5098 CG5104 CG5107 CG5112 CG5114 CG5116 CG5126 CG5149 CG5151 CG5167 CG5171 CG5180 CG5181 CG5194 CG5196 CG5199 CG5235 CG5250 CG5254 CG5262 CG5267 CG5273 CG5274
CG5276 CG5292 CG5327 CG5339 CG5346 CG5355 CG5359 CG5376 CG5377 CG5390 CG5439 CG5445 CG5447 CG5466 CG5478 CG5500 CG5504 CG5510 CG5516 CG5521 CG5535 CG5541 CG5543 CG5554 CG5555
CG5556 CG5569 CG5577 CG5592 CG5611 CG5641 CG5664 CG5674 CG5676 CG5708 CG5715 CG5721 CG5746 CG5757 CG5767 CG5768 CG5773 CG5776 CG5787 CG5793 CG5800 CG5805 CG5808 CG5819 CG5823
CG5828 CG5850 CG5853 CG5854 CG5866 CG5877 CG5880 CG5885 CG5886 CG5888 CG5895 CG5902 CG5910 CG5913 CG5916 CG5934 CG5938 CG5946 CG5953 CG5961 CG5986 CG5989 CG6013 CG6015 CG6023
CG6026 CG6040 CG6044 CG6051 CG6066 CG6073 CG6083 CG6094 CG6106 CG6136 CG6144 CG6149 CG6153 CG6179 CG6180 CG6191 CG6204 CG6231 CG6244 CG6254 CG6276 CG6282 CG6290 CG6294 CG6299
CG6324 CG6325 CG6329 CG6333 CG6340 CG6345 CG6362 CG6398 CG6409 CG6418 CG6420 CG6421 CG6424 CG6425 CG6428 CG6429 CG6443 CG6454 CG6465 CG6470 CG6479 CG6511 CG6550 CG6565 CG6567
CG6569 CG6574 CG6583 CG6592 CG6602 CG6607 CG6610 CG6621 CG6650 CG6654 CG6656 CG6659 CG6664 CG6678 CG6683 CG6685 CG6689 CG6693 CG6695 CG6700 CG6701 CG6707 CG6724 CG6729 CG6753
